PEX14
Homo sapiens, miEAA, NPInter mature

microRNAs (4):
- hsa-miR-615-3p
- hsa-miR-29b-2-5p
- hsa-miR-363-5p
- hsa-miR-29a-5p
